Organism: Rattus norvegicus
Source: Reactome, Enrichment Map gene sets
Note: members projected from human orthologs

Genes (2):
Arpp19 Mastl

Pathway: MASTL Facilitates Mitotic Progression
Identifier: R-RNO-2465910.1
